Organism: Homo sapiens
Source: Enrichr library Virus-Host PPI P-HIPSTer 2020
Set type: human proteins that interact, or are predicted to interact, with a virus or viral protein
Resource: http://phipster.org/

Genes (15):
AP2A1, BAG3, CTNNB1, FN1, GRB2, ITGA4, SRC, STAT1, STAT3, YWHAB, YWHAE, YWHAG, YWHAH, YWHAQ, YWHAZ

Gene list: Punta Toro virus M protein
